Organism: Homo sapiens
Source: Enrichr library Rummagene kinases
Set type: gene sets mined from supplementary tables of open-access papers
Resource: https://rummagene.com/

Genes (42):
- ANGPT1 (angiopoietin 1)
- ARHGEF28 (Rho guanine nucleotide exchange factor 28)
- ATP2C2 (ATPase secretory pathway Ca2+ transporting 2)
- ATPSCKMT (ATP synthase c subunit lysine N-methyltransferase)
- BRCA1 (BRCA1 DNA repair associated)
- CDCA7 (cell division cycle associated 7)
- CDKN2C (cyclin dependent kinase inhibitor 2C)
- CEP126 (centrosomal protein 126)
- CFH (complement factor H)
- CHD3 (chromodomain helicase DNA binding protein 3)
- CLDN8 (claudin 8)
- CREBZF (CREB/ATF bZIP transcription factor)
- DSCAML1 (DS cell adhesion molecule like 1)
- FMN2 (formin 2)
- HELLS (helicase, lymphoid specific)
- HOXD10 (homeobox D10)
- HOXD11 (homeobox D11)
- HOXD13 (homeobox D13)
- IFT80 (intraflagellar transport 80)
- INSL5 (insulin like 5)
- KANSL1L (KAT8 regulatory NSL complex subunit 1 like)
- MMRN2 (multimerin 2)
- MYO19 (myosin XIX)
- NOC2L (NOC2 like nucleolar associated transcriptional repressor)
- NSD2 (nuclear receptor binding SET domain protein 2)
- PDCD6 (programmed cell death 6)
- PLXND1 (plexin D1)
- POLR2J (RNA polymerase II subunit J)
- POLR2J2 (RNA polymerase II subunit J2)
- POLR2J3 (RNA polymerase II subunit J3)
- PRKDC (protein kinase, DNA-activated, catalytic subunit)
- PTGR3 (prostaglandin reductase 3)
- PTK2 (protein tyrosine kinase 2)
- RASSF10 (Ras association domain family member 10)
- RBM15 (RNA binding motif protein 15)
- SRSF4 (serine and arginine rich splicing factor 4)
- SST (somatostatin)
- TNNC1 (troponin C1, slow skeletal and cardiac type)
- TTR (transthyretin)
- UQCC1 (ubiquinol-cytochrome c reductase complex assembly factor 1)
- WASF3 (WASP family member 3)
- ZNF207 (zinc finger protein 207)

Gene set: PMC4060771-170289.f1.pdf-549-NTRK2 NTRK2
Study: PMC4060771
